RORB+ RTKN2+ Layer 2-3 Glutamatergic Neuron CL0000679
Homo sapiens, Enrichr library Azimuth Cell Types 2021

Set type: marker genes of a cell type
Resource: https://azimuth.hubmapconsortium.org/

Genes (10):
COL5A2, EPHA6, GALNT13, RMST, ROBO1, RORB, RTKN2, SCHLAP1, STXBP6, ZBTB7C
